Organism: Xenopus tropicalis
Source: Gene Ontology annotations
Aspect: cellular component
Evidence codes: IBA biological aspect of ancestor

Genes annotated directly (1):
- utp4 (UTP4 small subunit processome component): part of, IBA

GO term: t-UTP complex
A protein complex that forms a subcomplex of the 90S preribosome and is required for the subsequent assembly of the rest of the preribosome. In S. cerevisiae, it is composed of Utp5p, Utp4p, Nan1p, Utp8p, Utp9p, Utp10 and Utp15p.
Identifier: GO:0034455
Synonyms: Nan1p-containing subcomplex of 90S preribosome
Parent terms: is a nuclear protein-containing complex; part of nucleolus
